Organism: Homo sapiens
Source: Enrichr library DSigDB
Set type: genes related to a drug: targets, kinase assay hits, perturbation signatures and literature links
Resource: http://tanlab.ucdenver.edu/DSigDB/DSigDBv1.0/

Genes (11):
ADORA2A, ADORA3, ATAD5, CFTR, CYP1A2, CYP1B1, CYP2C19, CYP2C9, CYP2D6, CYP3A4, TDP1

Gene set: Galangin TTD 00008147
